microRNA: gga-miR-3529
Species: Gallus gallus
Database: miRDB v6.0
Method: targets predicted by MirTarget, scored from 50 to 100; a score above 80 is most likely real

Predicted targets, score 80 to 90 (29):
ARL5A, ASB13, ATVR1, BPIFB2, CDK6, CHMP2B, CLEC16A, CTDSPL2, EIF3J, ETV1, FGFR2, FUNDC2, GDAP2, GGA3, INPP4A, JADE2, JMY, KCNMA1, KIF13A, KIF3A, LMOD3, ONECUT2, PAPOLB, PPTC7, SALL4,
SLC39A12, VEZT, YOD1, ZFP511

Predicted targets, score 90 to 100 (16):
- GNPDA2 (glucosamine-6-phosphate deaminase 2)
- SCAF8 (SR-related CTD associated factor 8)
- TRIP12 (thyroid hormone receptor interactor 12)
- ZBTB5 (zinc finger and BTB domain containing 5)
- PAPPA (pappalysin 1)
- TDG (thymine DNA glycosylase)
- SSBP2 (single stranded DNA binding protein 2)
- SOCS1 (suppressor of cytokine signaling 1)
- CADPS (calcium dependent secretion activator)
- KLHL14 (kelch like family member 14)
- CDR2 (cerebellar degeneration related protein 2)
- LOC101751545 (cyclin-dependent kinase inhibitor 1-like)
- TNIK (TRAF2 and NCK interacting kinase)
- DAB2 (DAB adaptor protein 2)
- TASP1 (taspase 1)
- HPS3 (HPS3, biogenesis of lysosomal organelles complex 2 subunit 1)

Transcript models since retired from RefSeq, score 80 or more (24):
XM_004938480, XM_004938482, XM_004938488, XM_004938489, XM_015276966, XM_015276967, XM_015276970, XM_015277773, XM_015277780, XM_015281261, XM_015282004, XM_015282005, XM_015282006, XM_015282007, XM_015282008, XM_015284587, XM_015286094, XM_015290832, XM_015293534, XM_015294029, XM_015296726, XM_015297597, XM_015301618, XM_015301620
